condensin complex
Dictyostelium discoideum, Gene Ontology annotations

A multisubunit protein complex that plays a central role in chromosome condensation in meiosis and mitosis.

Identifier: GO:0000796
Parent terms: is a protein-containing complex; part of chromosome
Aspect: cellular component
Evidence codes: IBA biological aspect of ancestor; IEA electronic annotation; ISS sequence or structural similarity

Genes annotated directly (2):
- smc2 (structural maintenance of chromosome protein): part of, IBA; IEA
- smc4 (structural maintenance of chromosome protein): part of, ISS; IBA

Genes annotated directly: part of, IEA; IBA (4):
DDB_G0281419 DDB_G0279329 DDB_G0275129 DDB_G0292066

Genes annotated directly: part of, IBA (4):
DDB_G0278701, DDB_G0288819, DDB_G0291894, DDB_G0293984
